LETM1-ASSOCIATED CLINICAL SPECTRUM WITH PREDOMINANT NERVOUS SYSTEM INVOLVEMENT
Homo sapiens, Rat Genome Database disease ontology annotations

This is a disease syndrome which includes global developmental delay, developmental regression, loss of independent ambulation, decreased body weight, decreased body height, and various other symptoms.

Identifier: DOID:9007578
Parent terms: is a nervous system disease; is a Multiple Abnormalities
Evidence codes: IAGP association of genotype and phenotype

Genes annotated directly (1):
- LETM1 (leucine zipper and EF-hand containing transmembrane protein 1): IAGP from ClinVar; IAGP from ClinVar PMID:25741868
